Term: congenital disorder of glycosylation type IIi
Species: Homo sapiens
Database: DISEASES (Jensen lab), knowledge channel; confidence from 1 to 5
Description: A congenital disorder of glycosylation type II that has material basis in a mutation of the COG5 gene on chromosome 7q22.3.
Identifier: DOID:0070261
Synonyms: carbohydrate deficient glycoprotein syndrome type IIi; CDG2I; CDG IIi; CDGIIi; CDG syndrome type IIi; COG5-CDG
Parent terms: is a congenital disorder of glycosylation type II; is a autosomal recessive disease

Genes annotated directly (1):
- COG5 (component of oligomeric golgi complex 5): confidence 5, MedlinePlus
